MDAMB415 BREAST
Homo sapiens, Enrichr library Cancer Cell Line Encyclopedia

Set type: genes highly expressed in a cancer cell line relative to other lines
Resource: https://portals.broadinstitute.org/ccle/home

Genes (222):
ABCC11, ACOT4, ACOT6, ADAMTSL3, ADGRV1, ADH1C, AICDA, AKR1C4, AKR7A3, ALDH3B2, ALOX15B, ANKRD30A, ANKRD30B, ANO1, ANO7, AOC1, APBB3, APOBEC3A, APOD, AR, ARFGEF3, ARFIP2, ARHGAP26, ARHGEF26-AS1, ARL9,
ASAP3, ATP13A4, ATP6V1B1, AZGP1, BBIP1, BCAS1, BCO1, BPIFA2, BPIFA4P, BPIFB1, BPIFB2, BPIFB6, BRINP3, C16orf54, C5AR2, CA5B, CACUL1, CAPN6, CASC16, CCDC190, CD14, CD36, CDH10, CDYL2, CFB,
CHAD, CHRM1, CIMAP3, CLCA2, CLEC3A, CLIC6, CLSTN2, CNOT12, COL21A1, CPB1, CPT1A, CRISP3, CRYM, CST2, CST4, CST9, CST9L, CWH43, CXCL14, CYP2J2, CYP4B1, CYP4Z2P, DCD, DEFB132, DEGS2,
DIRC3, DUSP13B, DUSP8, DYNLRB2, EDN2, EGF, ELAPOR1, ENPP1, ENPP5, ENTREP1, EPS8L1, FHIP1B, FMOD, FOXI1, FREM2, FUT6, FYB2, GARIN1A, GHR, GLDN, GRPR, GSTM3, HABP2, HEATR4, HMGCS2,
HPGD, HPN, HPX, IGFBP5, IGHMBP2, ITIH6, ITM2A, IYD, KCNE2, KDM2A, KIAA0319, KIAA1217, KIF12, KIF16B, KLC4, KLF8, KRT86, LINC00113, LIPF, LMOD3, LOC100293516, LOC728606, LOC91149, LRP2, LRRC31,
LRRK2, LTO1, LYSMD3, MAST4, MDGA2, MEPE, MFAP3L, MIR29C, MMEL1, MPP7, MRPL21, MS4A15, MUCL1, NAA60, NAALADL2, NOD2, NXPH1, OLFML3, OTOR, OVGP1, PADI2, PAMR1, PCP4L1, PDCD4, PDE8B,
PDXDC1, PGCKA1, PITX1, PKHD1, PKP1, PLA2G10, PLA2G2A, PLA2G3, PLCH1, PLEKHS1, PPFIA1, PPP2R2B, PPT1, PRODH, PTPRU, RAET1E, RAP1GAP, RERG, RNF144B, SACK1E, SCGB1D1, SCGB1D2, SCGB2A1, SCGB2A2, SCIN,
SFTPA2, SGSM2, SLC17A4, SLC22A4, SLC22A5, SLC38A11, SLC44A4, SLC5A11, SLC6A14, SLC9A1, SMCO3, SOSTDC1, SPAG17, SPDEF, SPINK13, SPMIP5, SPTSSB, SRARP, SUCO, SUSD2, SYCE1, SYT6, SYT7, TFAP2B, TGFB3,
TH, TMEM272, TMEM86A, TMEM8B, TMPRSS3, TPCN2, TRH, TRIM3, TSC2, TSIX, TSPAN15, UGT2B15, UGT2B4, UPK3A, VNN2, VTCN1, WNK4, WNT4, XK, ZG16B, ZNF552, ZNF662
